Compound: SERLOPITANT
Species: Homo sapiens
Database: Probes & Drugs

Targets (8):
- TACR3 (tachykinin receptor 3): biochemical pActivity 7.12
- CYP2C19 (cytochrome P450 family 2 subfamily C member 19): biochemical pActivity 4.54
- TACR2 (tachykinin receptor 2): biochemical pActivity 7.12
- CYP2C9 (cytochrome P450 family 2 subfamily C member 9): biochemical pActivity 4.52
- CYP3A4 (cytochrome P450 family 3 subfamily A member 4): biochemical pActivity 4.41
- CYP2C8 (cytochrome P450 family 2 subfamily C member 8): biochemical pActivity 4.24
- CYP2D6 (cytochrome P450 family 2 subfamily D member 6 (gene/pseudogene)): biochemical pActivity 4.46
- TACR1 (tachykinin receptor 1): antagonist; biochemical pActivity 10.22; cellular pActivity 9.12; drug target
